# GO0046320 regulation of fatty acid oxidation

Organism: Homo sapiens
Source: miEAA, miRWalk GO mature

microRNAs (44):
- hsa-miR-148b-3p
- hsa-miR-130b-3p
- hsa-miR-29c-3p
- hsa-miR-29b-3p
- hsa-miR-191-5p
- hsa-miR-30c-5p
- hsa-miR-1229-3p
- hsa-miR-17-5p
- hsa-miR-122-5p
- hsa-miR-30e-5p
- hsa-miR-451a
- hsa-miR-197-3p
- hsa-miR-30a-5p
- hsa-miR-193b-3p
- hsa-miR-19b-3p
- hsa-miR-652-3p
- hsa-miR-26b-5p
- hsa-miR-192-5p
- hsa-miR-378a-3p
- hsa-miR-26a-5p
- hsa-miR-16-5p
- hsa-miR-877-3p
- hsa-miR-93-3p
- hsa-miR-34a-5p
- hsa-miR-375-3p
- hsa-miR-103a-3p
- hsa-miR-877-5p
- hsa-miR-125b-5p
- hsa-miR-186-5p
- hsa-miR-1-3p
- hsa-miR-155-5p
- hsa-let-7b-5p
- hsa-miR-128-3p
- hsa-miR-10a-5p
- hsa-miR-335-5p
- hsa-miR-195-5p
- hsa-miR-615-3p
- hsa-miR-370-3p
- hsa-miR-24-3p
- hsa-miR-93-5p
- hsa-miR-182-5p
- hsa-miR-124-3p
- hsa-miR-21-5p
- hsa-miR-98-5p
